hyperprolinemia type II pathway
Rattus norvegicus, Rat Genome Database Pathway Ontology annotations

A rare condition resulting from alterations in the proline amino acid metabolic pathway leading to high levels of proline and the related compound pyrroline-5-carboxylase in the circulation.

Identifier: PW:0001932
Synonyms: 1-pyrroline-5-carboxylate dehydrogenase deficiency pathway; hyperprolinemia type II disease pathway
Parent terms: is a inborn error of amino acid metabolism pathway
Evidence codes: ISO sequence orthology

Genes annotated directly: ISO from SMPDB (20):
- Aldh4a1 (aldehyde dehydrogenase 4 family, member A1)
- Arg1 (arginase 1)
- Asl (argininosuccinate lyase)
- Ass1 (argininosuccinate synthase 1)
- Ckb (creatine kinase B)
- Cps1 (carbamoyl-phosphate synthase 1)
- Dao (D-amino-acid oxidase)
- Eprs1 (glutamyl-prolyl-tRNA synthetase 1)
- Gamt (guanidinoacetate N-methyltransferase)
- Gatm (glycine amidinotransferase)
- Glud1 (glutamate dehydrogenase 1)
- Got1 (glutamic-oxaloacetic transaminase 1)
- Nos1 (nitric oxide synthase 1)
- Oat (ornithine aminotransferase)
- Otc (ornithine transcarbamylase)
- P4ha3 (prolyl 4-hydroxylase subunit alpha 3)
- Prodh1 (proline dehydrogenase 1)
- Pycr2 (pyrroline-5-carboxylate reductase 2)
- Rars2 (arginyl-tRNA synthetase 2, mitochondrial)
- Slc25a15 (solute carrier family 25 member 15)
